microRNA set: Highly expressed in Fibroblast dermal derived
Species: Homo sapiens
Database: miEAA, Cellular miRNAome Highly expressed mature

microRNAs (14):
hsa-miR-31-5p, hsa-miR-125b-5p, hsa-miR-92a-3p, hsa-miR-21-5p, hsa-miR-125a-5p, hsa-miR-26a-5p, hsa-miR-199a-3p, hsa-miR-127-3p, hsa-miR-27a-3p, hsa-miR-22-3p, hsa-miR-99b-5p, hsa-miR-143-3p, hsa-miR-29a-3p, hsa-miR-10a-5p
